Organism: Homo sapiens
Source: Alliance of Genome Resources disease annotations
Evidence codes: IAGP association of genotype and phenotype; IEA electronic annotation

Associated genes (1):
- COL1A1 (collagen type I alpha 1 chain): implicated, IAGP | implicated via orthology, IEA based on Col1a1 (Mmu)

Disease: osteogenesis imperfecta type 1
An osteogenesis imperfecta that is characterized by bone fragility and blue sclerae and has material basis in dominantly inherited mutations in the COL1A1 gene on chromosome 17q21.33 or the COL1A2 gene on chromosome 7q21.3.
Identifier: DOID:0110334
Synonyms: OI1; OI type I; osteogenesis imperfecta, COL1A2-related; osteogenesis imperfecta tarda; osteogenesis imperfecta, type 1A; osteogenesis imperfecta type 1, mild
Parent terms: is a autosomal dominant disease; is a osteogenesis imperfecta; is a dentinogenesis imperfecta
